Organism: Homo sapiens
Source: ChEA3 tissue library, liver
Content: genes co-expressed with the factor in samples of this tissue

Co-expressed genes (300):
TRIM45, FANK1, DAW1, SRGAP2B, ENOX1, LYPD3, CELF4, TTLL5, EEF1A1P31, MINAR2, ZNF354B, ZNF462, RNF150, FFAR2, PTCH2, MSLNL, OR9Q1, SLC30A4, LRTM1, CDH4, XYLT2, MSI1, PTGES, RNY4P13, FOXB1,
TTI2, GALNT6, ABC7-42418200C9.1, GNG13, EML2, GSTT4, MICA, TNS4, AC008686.1, PLCD3, CACNA2D3, KRT9, PXN, TINCR, CCBE1, GOLGA6L2, HNRNPA1P33, CDKN2B, ANKS1B, ERCC6, WDR43, PPIE, ELF4, XAGE2, AHNAK2,
CORO6, POU2F3, KCNMB4, ZSWIM1, ACVR2A, GRIN2D, SLC38A1, FABP5P3, PDGFA, MFAP5, BCAR3, RP11-473P24.2, KAT7, PITX1, ANXA8, OSBPL10, PORCN, JPH2, DPPA4, TNNT1, FKBP9P1, MIR9-1HG, MS4A2, KLLN, CHD3,
PGBD4, SERTAD4, KCTD1, EEF1A1P13, GPR156, CHST5, NME2P1, LLNLR-271C9.1, SLC1A6, GRHL2, RIC8B, C1QTNF6, RAP1GAP2, KRT17P1, AHDC1, KIAA1549, KRT223P, KRT17, BNIPL, BAG4, MYO10, CERCAM, RP1-81D8.6, ANXA8L1, NTF4,
TGM1, SLC27A6, AC091493.1, OR2T10, COL5A1, WNT5A, NKAIN1P1, KRT5, RP11-438L7.3, L1TD1, DSC3, HOXC13, PRR15, RP11-339B21.8, TMTC2, WDR62, KLHDC7B, SLITRK6, TENT5B, IRX2, BEAN1, IGF1R, PROM2, RP11-385D13.1, TRERF1,
FGF18, KRT6A, MARCHF10, OR7C1, RPL29P19, VGLL3, DMRTA2, CDON, DLX3, A2ML1, PWP2, CD47, CDSN, TDRD9, FOXL2, SLC7A5, EMX2, NIFKP4, CTD-2036J7.1, ASAP2, SH3GL2, KRT17P2, MYO1E, GREB1L, DSG3,
SDC3, OR2T5, NPY4R2, PPIAL4G, GPR78, IRX2-DT, LHX5, RP11-434D2.9, RCC2, PKP1, NOG, ERVV-1, HCN2, CMKLR2, FNDC10, ZNF578, ELAVL3, PHKA1, CUX1, IGFL1P1, RARG, CPXM2, SNAI2, NCOR2, ADCY3,
STYK1, PLEKHA2, HOXC5, CTD-2161E19.1, YWHAQ, THBS3, RP1-34L19.1, KB-1980E6.2, JPH3, STXBP6, ZBTB4, LRRTM3, FOXE1, GJB3, SEMA5A, MICALL1, DLX4, TBR1, CALHM3, SRGAP2C, AC087650.1, MPP2, SLC2A1, RIMS4, PRRC2B,
SMCO3, FAM76A, SCUBE1, OVCH2, AP3B2, MGAT5B, HOXC6, CASQ1, CYP26B1, WNT6, GABRP, HUWE1, SPATA17, GBX2, RP5-964H19.2, EMILIN2, P2RX2, CAD, WWC3, KRT14, TCOF1, RNF145, BASP1, AC006499.5, POU3F1,
LMO1, HOXC11, OR7E91P, TMEM43, COL17A1, IVL, SCEL, ASAP3, FOXM1, L1CAM, FBN1, HNRNPA1P54, FOXL2NB, RP11-428P16.3, KRT24, LY6K, EFS, HOXC9, RP11-546B8.6, SRGAP2, RP11-807H22.6, GRAMD2A, CAPG, MSX1, TKT,
TEX36, ITGB6, MYPN, LAMA3, CDYL, TH, CDKN2A, CPEB1, PSG5, CDR2L, TNNT3, SMIM45, VTCN1, CCDC80, FBXL16, RP5-944M2.4, SH3GLB2, GPATCH2, IL38, MARVELD1, KRT81, AVPR2, SPINK6, PFKM, BROX,
NPY4R, CLCA2, IRX1, AE000658.25, ADAMTS6, OBSCN-AS1, PRPF8, ANKFN1, SHISAL1, SSTR4, PKM, ATP2B4, AICDA, ZNF860, UBL3, CH507-42P11.2, KANK4, CRABP2, ANXA1, SRP9P1, KCNJ12, NCAM1, NECTIN4, RPS3AP46, PSAP

Transcription factor: TFAP2C (transcription factor AP-2 gamma)
